Organism: Homo sapiens
Source: Enrichr library Cancer Cell Line Encyclopedia
Set type: genes highly expressed in a cancer cell line relative to other lines
Resource: https://portals.broadinstitute.org/ccle/home

Genes (110):
- ABCA13 (ATP binding cassette subfamily A member 13)
- ABCF1 (ATP binding cassette subfamily F member 1)
- ABHD1 (abhydrolase domain containing 1)
- ADAM23 (ADAM metallopeptidase domain 23)
- ADCY10 (adenylate cyclase 10)
- ADH7 (alcohol dehydrogenase 7 (class IV), mu or sigma polypeptide)
- ALDH3A1 (aldehyde dehydrogenase 3 family member A1)
- ALOX12B (arachidonate 12-lipoxygenase, 12R type)
- AOC3 (amine oxidase copper containing 3)
- AQP4 (aquaporin 4)
- ARTN (artemin)
- BRDT (bromodomain testis associated)
- C6orf136 (chromosome 6 open reading frame 136)
- CABYR (calcium binding tyrosine phosphorylation regulated)
- CALN1 (calneuron 1)
- CAND1 (cullin associated and neddylation dissociated 1)
- CCT2 (chaperonin containing TCP1 subunit 2)
- CHODL (chondrolectin)
- CNOT2 (CCR4-NOT transcription complex subunit 2)
- CNTN1 (contactin 1)
- CPA6 (carboxypeptidase A6)
- CYP1A1 (cytochrome P450 family 1 subfamily A member 1)
- CYP4F11 (cytochrome P450 family 4 subfamily F member 11)
- CYP4F2 (cytochrome P450 family 4 subfamily F member 2)
- DENND2C (DENN domain containing 2C)
- DIPK2A (divergent protein kinase domain 2A)
- DIRC3 (disrupted in renal carcinoma 3)
- DMAC2L (distal membrane arm assembly component 2 like)
- DMRT2 (doublesex and mab-3 related transcription factor 2)
- DMRT3 (doublesex and mab-3 related transcription factor 3)
- DSC3 (desmocollin 3)
- DSG3 (desmoglein 3)
- EDC3 (enhancer of mRNA decapping 3)
- EGF (epidermal growth factor)
- ESRG (embryonic stem cell related)
- FADD (Fas associated via death domain)
- FBXL20 (F-box and leucine rich repeat protein 20)
- FLG (filaggrin)
- FLJ39080
- FOLH1 (folate hydrolase 1)
- FRS2 (fibroblast growth factor receptor substrate 2)
- GBA3 (glucosylceramidase beta 3 (gene/pseudogene))
- GBP1P1 (guanylate binding protein 1 pseudogene 1)
- GBP6 (guanylate binding protein family member 6)
- GLIS3-AS1 (GLIS3 antisense RNA 1)
- GLMN (glomulin)
- GSTA1 (glutathione S-transferase alpha 1)
- HAUS5 (HAUS augmin like complex subunit 5)
- HORMAD1 (HORMA domain containing 1)
- IGSF3 (immunoglobulin superfamily member 3)
- INSYN1 (inhibitory synaptic factor 1)
- KIAA0319 (KIAA0319)
- KRT10 (keratin 10)
- KRT6C (keratin 6C)
- LHX6 (LIM homeobox 6)
- LOC100506245
- LOC100506469
- LOC100507250 (uncharacterized LOC100507250)
- LOC100507424
- LOC100652770
- LOC100652825
- LOC285423
- LPAR3 (lysophosphatidic acid receptor 3)
- LRIG2 (leucine rich repeats and immunoglobulin like domains 2)
- LRP1B (LDL receptor related protein 1B)
- LRRC7 (leucine rich repeat containing 7)
- LRRC8B (leucine rich repeat containing 8 VRAC subunit B)
- LRRC8D (leucine rich repeat containing 8 VRAC subunit D)
- LTO1 (LTO1 maturation factor of ABCE1)
- MAGEB2 (MAGE family member B2)
- MAN2C1 (mannosidase alpha class 2C member 1)
- MIR205 (microRNA 205)
- MRPS18B (mitochondrial ribosomal protein S18B)
- NMRAL2P (NmrA like redox sensor 2, pseudogene)
- NTRK2 (neurotrophic receptor tyrosine kinase 2)
- NTS (neurotensin)
- NUP107 (nucleoporin 107)
- PALM2AKAP2 (PALM2 and AKAP2 fusion)
- PCDH19 (protocadherin 19)
- PGD (phosphogluconate dehydrogenase)
- PI15 (peptidase inhibitor 15)
- PPFIA1 (PPFI scaffold protein A1)
- PRPF40B (pre-mRNA processing factor 40B)
- PRSS35 (serine protease 35)
- PTPRZ1 (protein tyrosine phosphatase receptor type Z1)
- RASSF9 (Ras association domain family member 9)
- RBMXL1 (RBMX like 1)
- RNF175 (ring finger protein 175)
- SAGE1 (sarcoma antigen 1)
- SAXO6 (stabilizer of axonemal microtubules 6)
- SDK1 (sidekick cell adhesion molecule 1)
- SERPINB13 (serpin family B member 13)
- SLC2A12 (solute carrier family 2 member 12)
- SLC35E3 (solute carrier family 35 member E3)
- SLC52A1 (solute carrier family 52 member 1)
- SLC7A8 (solute carrier family 7 member 8)
- SMURF1 (SMAD specific E3 ubiquitin protein ligase 1)
- SOST (sclerostin)
- SOSTDC1 (sclerostin domain containing 1)
- SOX2 (SRY-box transcription factor 2)
- SPARCL1 (SPARC like 1)
- STON2 (stonin 2)
- SUSD4 (sushi domain containing 4)
- SYNE2 (spectrin repeat containing nuclear envelope protein 2)
- TP63 (tumor protein p63)
- TREML3P (triggering receptor expressed on myeloid cells like 3, pseudogene)
- TRIM45 (tripartite motif containing 45)
- U2AF1L4 (U2 small nuclear RNA auxiliary factor 1 like 4)
- YEATS4 (YEATS domain containing 4)
- ZNF556 (zinc finger protein 556)

Gene set: TE6 OESOPHAGUS
